Organism: Sus scrofa
Source: Gene Ontology annotations
Aspect: biological process
Evidence codes: IEA electronic annotation

Genes annotated directly (1):
- GUCA1B (guanylate cyclase activator 1B): involved in, IEA

Further genes annotated to more specific terms (2):
- SCN11A (sodium voltage-gated channel alpha subunit 11)
- SLC24A4 (solute carrier family 24 member 4)

GO term: response to light intensity
Any process that results in a change in state or activity of a cell or an organism (in terms of movement, secretion, enzyme production, gene expression, etc.) as a result of a light intensity stimulus.
Identifier: GO:0009642
Parent terms: is a response to light stimulus
Child terms with annotated genes: response to high light intensity (2); cellular response to light intensity (1)
